# tRNA-specific adenosine-37 deaminase activity

Organism: Sus scrofa
Source: Gene Ontology annotations
Aspect: molecular function
Evidence codes: IEA electronic annotation

Catalysis of the reaction: adenosine-37 + H2O = inosine-37 + NH4+, in a tRNA-Ala molecule.

Genes annotated directly (1):
- ADAT1 (adenosine deaminase tRNA specific 1): enables, IEA

Identifier: GO:0043829
Synonyms: tRNA(Ala)-A37 deaminase activity; tRNA-specific adenosine deaminase 1
Parent terms: is a tRNA-specific adenosine deaminase activity
